Methylmalonyl coa
Homo sapiens, DSigDB

Evidence: text mining of abstracts

Genes named with it (2):
- MMUT (methylmalonyl-CoA mutase): PMID 21655985, 21907573, 22661206, 24330302, 22752162, 24131771
- MTR (5-methyltetrahydrofolate-homocysteine methyltransferase): PMID 23499543, 20127417, 22422209, 22116707, 24025485
